emissions
Homo sapiens, Harmonizome dataset GeneRIF Biological Term Annotations

Set type: biological term
Association: gene-biological term associations from literature-supported statements describing functions of genes
Measurement: association by literature curation

Genes (9):
- PTGDS (prostaglandin D2 synthase)
- MMP9 (matrix metallopeptidase 9)
- TP53 (tumor protein p53)
- MGMT (O-6-methylguanine-DNA methyltransferase)
- MME (membrane metalloendopeptidase)
- HSPA1A (heat shock protein family A (Hsp70) member 1A)
- OTOF (otoferlin)
- HRAS (HRas proto-oncogene, GTPase)
- EDN1 (endothelin 1)
